# PMC9454230-12943 2022 1646 MOESM5 ESM.xlsx-GSE137524-SCC1 Cell Line DEGs Overlapping With EGFR-mediated EMT Signature EGFR

Organism: Homo sapiens
Source: Enrichr library Rummagene kinases
Set type: gene sets mined from supplementary tables of open-access papers
Resource: https://rummagene.com/

Genes (59):
ACADVL AHNAK2 ATP2B4 BIRC5 BLM CCDC34 CCNA2 CCNB1 CCNB2 CDC20 CDCA2 CDCA8 CDK1 CHEK1 CPAP DEPDC1B FGFBP1 FOXM1 FSCN1 GPSM2 GTSE1 HMGB2 ITGB4 KIF15 KIF20B
KIF2C KIFC1 LAMA3 LAMB3 LIG1 MCM10 MCM3 MCM7 MICAL1 MND1 MNS1 MSN MYBL2 NCAPD2 NT5E NUF2 PLK1 PRELID2 RAB3B S100A10 S100A11 SERPINE2 STMN1 TACC3 TIMELESS
TK1 TMBIM1 TMSB10 TNNT1 TPX2 TRIM29 TROAP TYMS USP1

Study: PMC9454230, GSE137524
